# SC-51322

Organism: Homo sapiens
Source: Probes & Drugs

Targets (4):
- PTGER1 (prostaglandin E receptor 1): antagonist; biochemical pActivity 7.9
- SLCO2A1 (solute carrier organic anion transporter family member 2A1): biochemical pActivity 6.29
- PTGER2 (prostaglandin E receptor 2): biochemical pActivity 8.1
- PTGER3 (prostaglandin E receptor 3): antagonist; biochemical pActivity 6.15
